GO term: circadian temperature homeostasis
Species: Drosophila melanogaster
Database: Gene Ontology annotations
Description: Any homeostatic process in which an organism modulates its internal body temperature at different values with a regularity of approximately 24 hours.
Identifier: GO:0060086
Synonyms: circadian thermoregulation
Parent terms: is a temperature homeostasis; is a circadian rhythm
Aspect: biological process
Evidence codes: IMP mutant phenotype

Genes annotated directly (4):
- gl (glass): involved in, IMP PMID:25866391
- Pdfr (Pigment-dispersing factor receptor): involved in, IMP PMID:25866391
- per (period): involved in, IMP PMID:22981774
- tim (timeless): involved in, IMP PMID:22981774
